Organism: Homo sapiens
Source: GeneSigDB
Tissue: Liver
Study organism: Human
Platform: Custom cDNA Array
Source paper: PMID 14728809, Table3b1

Genes (10):
ARHGEF39 ARL6IP1 ITGA5 PDZK1 SFT2D2 SLC25A6 SPTBN1 TMSB4Y TUBA1B UNC79

Signature: Liver_Liu03_11genes
Tab 3. Genes whose regulation is induced by NF-IL6 3'UTR  found by cDNA array analysis; Down-regulated genes
